# cellular response to radiation (GO:0071478)

Organism: Caenorhabditis elegans
Source: WormEnrichr library GO Biological Process GeneRIF Predicted zscore
Set type: genes predicted for the term from their co-expression with genes already linked to it

Genes (199):
acr-5, adpr-1, akap-1, alkb-8, apc-17, atl-1, B0511.12, B0546.3, bpl-1, btf-1, C03E10.3, C09D4.4, C10G11.6, C18H2.2, C27F2.7, C28H8.3, C32D5.10, catp-6, ced-7, chc-1, clh-6, clk-2, cls-2, cogc-1, cua-1,
cyk-3, cyld-1, dagl-2, dcaf-1, ddb-1, dgk-4, dgk-5, dhc-1, dkf-2, dock-11, drp-1, duo-1, eel-1, efr-3, egl-4, ego-1, F09E5.10, F25G6.9, F26F2.7, F41H10.3, F44E7.4, F45F2.10, F46F11.1, F54B3.1, F54C9.7,
F59E12.6, farl-11, fln-1, fnip-2, gcy-28, gei-17, gldi-2, gldi-3, glp-1, gmps-1, gop-1, hecd-1, hpo-27, hrde-1, hsp-110, hsp-75, hum-1, hum-2, iars-1, ikke-1, ilcr-1, imph-1, ints-1, ints-2, K06B9.4,
K10C3.5, kdin-1, lars-1, let-363, let-716, let-765, letm-1, lin-41, lpd-3, lst-6, M116.5, marc-6, mask-1, mdt-17, met-2, mgl-3, mlst-8, mma-1, mre-11, mrp-7, msh-6, mtm-6, mut-7, nca-2, nhl-2,
nhr-88, nmy-2, npp-12, npp-14, npp-6, npp-9, nte-1, obr-4, ocrl-1, osm-3, pad-1, par-4, parg-1, pde-2, pde-3, pdfr-1, pdzd-8, phka-1, phkg-1, pifk-1A, pitr-1, pld-1, pmr-1, polq-1, prg-1,
prmt-5, psme-4, ptc-1, R05D3.12, R10H10.7, R119.1, rabx-5, rbc-2, rde-1, rev-3, rict-1, rme-8, rmh-1, rod-1, rrf-3, rskn-1, rtel-1, sart-3, scpr-1, smg-1, smg-3, smgl-1, sqv-6, T04C9.1, T05H10.1,
T08D2.2, T11G6.5, T14B4.1, T24B8.7, T28B11.1, tag-151, tag-77, tat-3, tbc-8, tbc-9, tftc-1, top-3B, tra-2, trk-1, trp-4, trpp-11, trpp-8, ttc-17, ttc-7, uba-1, ubr-1, ubr-4, unc-26, vars-1, vps-11,
vps-13A, vps-13D, vps-35, vps-54, vps-8, wago-1, wrn-1, xpd-1, Y35H6.3, Y39A1A.22, Y54E10A.11, Y54E2A.4, Y54G11A.1, Y59A8B.21, Y71F9B.6, Y71G10AR.4, ythc-2, zim-3, ZK524.4, ZK688.5, znfx-1, ztf-17, ztf-7, zyg-9
